Gene list: immunity
Species: Homo sapiens
Database: Harmonizome dataset GeneRIF Biological Term Annotations
Set type: biological term
Association: gene-biological term associations from literature-supported statements describing functions of genes
Measurement: association by literature curation

Genes (420):
AATF, ABCB5, ACKR1, ADA, ADARB1, ADGRE4P, ADIPOQ, ADRA1A, AICDA, AIM2, AKT1, ALOX5, ANXA1, APCS, APEX1, APOBEC3F, APOBEC3G, APOE, APOH, AQP4, AREG, ARHGDIB, ATG16L1, B2M, B3GAT1,
BCL2L1, BPIFB1, BST1, C1R, C3, C3AR1, C4A, CALCOCO2, CALR, CAMP, CARD8, CARD9, CASP4, CASP8, CAV1, CC2D1A, CCL1, CCL11, CCL18, CCL2, CCL20, CCL28, CCL3, CCL5, CCN4,
CCR1, CCR4, CCR5, CCR6, CD14, CD160, CD19, CD1A, CD1D, CD200, CD209, CD22, CD247, CD27, CD274, CD276, CD300LB, CD37, CD38, CD40, CD46, CD59, CD70, CD80, CD93,
CDKN1A, CDR2, CEACAM1, CFH, CFLAR, CFTR, CLEC4A, CLEC4E, CLEC4M, CLEC6A, CLEC7A, CLEC9A, COL5A1, CPA3, CR1, CREB1, CRP, CSF2, CSF3, CSK, CTLA4, CXCL10, CXCL14, CXCL8, CXCR3,
DAXX, DDX3X, DEFA5, DEFB1, DEFB103B, DEFB118, DEFB124, DEFB4A, DHX58, DMBT1, DOCK2, DOCK8, DPP4, DUSP1, EDN1, EGF, EGFR, ELAVL4, EP300, ERBB2, F10, F2, F2RL1, FADS1, FADS2,
FASLG, FCAR, FCER1A, FCER2, FCGR1A, FCGR2C, FCN1, FCN2, FLT3LG, FOXA3, FOXP3, GAB2, GATA2, GCNT1, GDF15, GNLY, GPR33, GRN, GSK3B, GZMH, GZMK, GZMM, H4C16, HAVCR2, HDAC1,
HDAC9, HLA-A, HLA-C, HLA-DQB1, HLA-DRB1, HLA-E, HLA-G, HMGB1, HMGN2, HRG, HSP90AA1, HSPA4, HSPB1, HSPD1, ICOS, ICOSLG, IDO1, IFI16, IFIH1, IFIT3, IFNA1, IFNB1, IFNG, IFNL3, IGBP1,
IGF1, IGF1R, IGHG1, IGKC, IKBKG, IL10, IL12A, IL12B, IL12RB2, IL13, IL15, IL17A, IL17F, IL17RE, IL18, IL18R1, IL18RAP, IL19, IL1A, IL1B, IL1RN, IL2, IL21, IL22, IL23A,
IL27, IL2RA, IL2RG, IL3, IL32, IL33, IL33R, IL36G, IL37, IL4, IL4R, IL5, IL6, IL7, IL9, IRAK2, IRAK3, IRAK4, IRF1, IRF3, IRF7, ISG15, ITCH, ITGAE, ITGAM,
ITGB2, JAK3, KIR2DL2, KIR3DL1, KIT, KLRB1, KLRC2, KLRK1, KRAS, KRT16, LAG3, LBP, LCK, LEP, LGALS1, LGALS3, LGALS9, LILRB1, LILRB2, LMNA, LRRK2, LST1, LTA, LTF, LY75,
LYG2, MAGEA1, MALT1, MAP3K5, MAP3K7, MAVS, MBL2, MICA, MICB, MIF, MIR122, MIR132, MIR144, MIR145, MIR146A, MIR155, MIR21, MIR26A1, MIR2909, MIR34A, MIRLET7B, MSH2, MTOR, MUC1, MVP,
MX1, MYD88, MYO18A, NCF4, NCR1, NCR2, NEWENTRY, NFKB1, NFKBIL1, NLRC5, NLRP1, NLRP2, NLRP3, NLRX1, NOD1, NOD2, NOS2, NOTCH1, NPPA, NR1H2, NR1H3, NR1H4, NT5E, P2RX7, PARP10,
PCBP1, PCBP2, PDCD1, PDCD1LG2, PFDN6, PGLYRP1, PGM3, PI3, PI4K2B, PKHD1L1, PLA2G2A, PLA2G4C, PLA2G5, PLPP6, PML, PON2, POT1, PPP2CA, PPP3R1, PRMT6, PRTN3, PTGDR2, PTGES, PTGS2, PTN,
PTPN11, PTX3, RAC1, REL, RELA, RELB, RHOA, RHOB, RIGI, RNF216, S100A7, S100A8, S100A9, SAA@, SARM1, SENP2, SERPINA5, SERPINB13, SFTPA1, SFTPD, SH2D1A, SIGIRR, SIGLEC1, SLC39A2, SLPI,
SMURF1, SNCA, SOCS1, SPI1, SQSTM1, SRGN, STAT1, STAT3, STAT5A, STAT5B, STING1, SYCP3, TBX21, TERT, TGFB1, TGFBR1, TGFBR2, THBS1, TICAM1, TIPE2, TIRAP, TLR1, TLR2, TLR3, TLR4,
TLR5, TLR6, TLR7, TLR9, TMPRSS6, TNC, TNF, TNFRSF11A, TNFRSF17, TNFRSF18, TNFRSF4, TNFRSF8, TNFSF10, TNFSF11, TNFSF13B, TNFSF18, TOMM70, TP53, TP73, TRA, TRAF3, TRAF3IP2, TRD, TRG, TRIM16,
TRIM21, TRIM22, TRIM25, TRIM5, TRIM56, TRIM7, TSLP, TSPAN32, UNC93B1, VCAN, VDR, VEGFA, VTCN1, WAS, WASF2, XAGE1B, XDH, YWHAE, ZC3H12D, ZNF175
